detection of mechanical stimulus involved in sensory perception of pain
Drosophila melanogaster, Gene Ontology annotations

The series of events involved in the perception of pain in which a mechanical stimulus is received and converted into a molecular signal.

Identifier: GO:0050966
Synonyms: perception of pain, detection of mechanical stimulus; perception of pain, sensory detection of mechanical stimulus; perception of pain, sensory transduction of mechanical stimulus; sensory detection of mechanical stimulus during perception of pain; sensory transduction of mechanical stimulus during perception of pain
Parent terms: is a detection of mechanical stimulus involved in sensory perception; part of sensory perception of pain
Aspect: biological process
Evidence codes: IEP expression pattern; IMP mutant phenotype

Genes annotated directly (5):
- pain (painless): involved in, IMP PMID:12705873; IMP PMID:25456135
- ppk (pickpocket): involved in, IMP PMID:23033486; IEP PMID:23449991; IMP PMID:25456135
- ppk19 (pickpocket 19): involved in, IMP PMID:36319833
- ppk26 (pickpocket 26): involved in, IEP PMID:23449991; IMP PMID:25454784; IMP PMID:25456135; IMP PMID:25457610
- rpk (ripped pocket): involved in, IEP PMID:23449991
